Organism: Rattus norvegicus
Source: Rat Genome Database disease ontology annotations
Evidence codes: IDA direct assay; IEP expression pattern; IMP mutant phenotype; ISO sequence orthology

Genes annotated directly (28):
- Alox5 (arachidonate 5-lipoxygenase): ISO from CTD PMID:15241586
- C5ar1 (complement C5a receptor 1): IMP PMID:14718840
- Ccl11 (C-C motif chemokine ligand 11): ISO PMID:16251415
- Ccl2 (C-C motif chemokine ligand 2): IEP PMID:15793719
- Cpb2 (carboxypeptidase B2): IMP PMID:19325462
- Cysltr1 (cysteinyl leukotriene receptor 1): IMP PMID:17499745
- Gc (vitamin D binding protein): disease progression, ISO PMID:12545009
- Hmgb1 (high mobility group box 1): ISO from CTD PMID:19265175
- Icam1 (intercellular adhesion molecule 1): IEP PMID:20646933; ISO PMID:19819333
- Il10 (interleukin 10): ISO from CTD PMID:10479408
- Il1b (interleukin 1 beta): IDA PMID:21392091; ISO PMID:21323892
- Il1rn (interleukin 1 receptor antagonist): ISO PMID:10670873; ISO PMID:19241361
- Lbp (lipopolysaccharide binding protein): ISO from CTD PMID:22167001
- Mapk1 (mitogen activated protein kinase 1): IEP PMID:22392145
- Mmp1 (matrix metallopeptidase 1): ISO PMID:15259001
- Mmp13 (matrix metallopeptidase 13): ISO PMID:15259001
- Mmp2 (matrix metallopeptidase 2): ISO PMID:15259001
- Mmp9 (matrix metallopeptidase 9): IEP PMID:21964536; ISO from CTD PMID:15259001; ISO PMID:15259001
- Plat (plasminogen activator, tissue type): IEP PMID:16977483
- Ppara (peroxisome proliferator activated receptor alpha): severity, ISO PMID:17047518
- Ptafr (platelet-activating factor receptor): treatment, IMP PMID:9750012
- Serpinc1 (serpin family C member 1): disease progression, ISO PMID:9630308
- Serpine1 (serpin family E member 1): treatment, IDA PMID:16977483
- Sst (somatostatin): ISO from CTD PMID:15834315
- Tfam (transcription factor A, mitochondrial): ISO PMID:18997871
- Thbd (thrombomodulin): treatment, ISO PMID:8665042
- Tnf (tumor necrosis factor): ISO from CTD PMID:10890648
- Xdh (xanthine dehydrogenase): ISO from CTD PMID:26968635

Disease: Multiple Organ Failure
A progressive condition usually characterized by combined failure of several organs such as the lungs, liver, kidney, along with some clotting mechanisms, usually postinjury or postoperative.
Identifier: DOID:9002906
Synonyms: MODS; MOFS; Multiple Organ Dysfunction Syndrome; Multiple Organ Failures; multiple organ failure syndrome
Parent terms: is a Shock
